VPC03090-P
Homo sapiens, DGIdb

Targets (4):
- S1PR3 (sphingosine-1-phosphate receptor 3): inhibitor; GuideToPharmacology
- S1PR4 (sphingosine-1-phosphate receptor 4): agonist; GuideToPharmacology
- S1PR1 (sphingosine-1-phosphate receptor 1): inhibitor; GuideToPharmacology
- S1PR5 (sphingosine-1-phosphate receptor 5): agonist; GuideToPharmacology
